Organism: Homo sapiens
Source: Enrichr library BioPlex 2017
Set type: proteins that physically interact with the named protein or belong to its complex
Resource: http://bioplex.hms.harvard.edu/

Genes (17):
- CREBBP (CREB binding lysine acetyltransferase)
- TXLNA (taxilin alpha)
- ANGPTL7 (angiopoietin like 7)
- DCT (dopachrome tautomerase)
- HAUS4 (HAUS augmin like complex subunit 4)
- PSMC5 (proteasome 26S subunit, ATPase 5)
- CCNA2 (cyclin A2)
- USO1 (USO1 vesicle transport factor)
- CLU (clusterin)
- EDEM2 (ER degradation enhancing alpha-mannosidase like protein 2)
- OS9 (OS9 endoplasmic reticulum lectin)
- MXD3 (MAX dimerization protein 3)
- RBL2 (RB transcriptional corepressor like 2)
- FBLN7 (fibulin 7)
- RBL1 (RB transcriptional corepressor like 1)
- CHST8 (carbohydrate sulfotransferase 8)
- PCNT (pericentrin)

Set: TXNDC11
